ABCA1
Homo sapiens, miEAA, NPInter mature

microRNAs (87):
hsa-miR-1-3p, hsa-miR-106a-3p, hsa-miR-106b-3p, hsa-miR-1226-3p, hsa-miR-124-3p, hsa-miR-1264, hsa-miR-1267, hsa-miR-1272, hsa-miR-1297, hsa-miR-1304-5p, hsa-miR-130a-3p, hsa-miR-130b-3p, hsa-miR-1324, hsa-miR-143-3p, hsa-miR-145-3p, hsa-miR-148a-3p, hsa-miR-148b-3p, hsa-miR-152-3p, hsa-miR-16-2-3p, hsa-miR-17-3p, hsa-miR-1825, hsa-miR-187-3p, hsa-miR-188-3p, hsa-miR-1913, hsa-miR-199a-3p,
hsa-miR-199b-3p, hsa-miR-19a-3p, hsa-miR-19b-1-5p, hsa-miR-19b-2-5p, hsa-miR-206, hsa-miR-20a-3p, hsa-miR-20b-3p, hsa-miR-2113, hsa-miR-219a-2-3p, hsa-miR-223-3p, hsa-miR-2277-3p, hsa-miR-26a-2-3p, hsa-miR-26b-3p, hsa-miR-300, hsa-miR-301a-3p, hsa-miR-301b-3p, hsa-miR-302a-3p, hsa-miR-302b-3p, hsa-miR-302c-3p, hsa-miR-302d-3p, hsa-miR-302e, hsa-miR-302f, hsa-miR-3121-3p, hsa-miR-324-3p, hsa-miR-330-3p,
hsa-miR-335-3p, hsa-miR-33a-3p, hsa-miR-33b-3p, hsa-miR-361-3p, hsa-miR-3666, hsa-miR-367-3p, hsa-miR-372-3p, hsa-miR-373-3p, hsa-miR-374a-3p, hsa-miR-381-3p, hsa-miR-410-3p, hsa-miR-4295, hsa-miR-4330, hsa-miR-4465, hsa-miR-449c-3p, hsa-miR-450b-3p, hsa-miR-454-3p, hsa-miR-487a-3p, hsa-miR-487b-3p, hsa-miR-506-3p, hsa-miR-5195-3p, hsa-miR-519d-3p, hsa-miR-520a-3p, hsa-miR-520b-3p, hsa-miR-520c-3p,
hsa-miR-520d-3p, hsa-miR-520e-3p, hsa-miR-520f-3p, hsa-miR-526b-3p, hsa-miR-548x-3p, hsa-miR-613, hsa-miR-636, hsa-miR-641, hsa-miR-7-1-3p, hsa-miR-7-2-3p, hsa-miR-885-3p, hsa-miR-93-3p
